Organism: Homo sapiens
Source: Enrichr library Rummagene signatures
Set type: gene sets mined from supplementary tables of open-access papers
Resource: https://rummagene.com/

Labelled down (119):
- ABCC9 (ATP binding cassette subfamily C member 9)
- ABHD17B (abhydrolase domain containing 17B, depalmitoylase)
- ACOT1 (acyl-CoA thioesterase 1)
- ACOT2 (acyl-CoA thioesterase 2)
- ADAM23 (ADAM metallopeptidase domain 23)
- ADCY3 (adenylate cyclase 3)
- ADD3 (adducin 3)
- ANKRD16 (ankyrin repeat domain 16)
- ATXN7L2 (ataxin 7 like 2)
- B3GNT5 (UDP-GlcNAc:betaGal beta-1,3-N-acetylglucosaminyltransferase 5)
- BACH1 (BTB domain and CNC homolog 1)
- BICD2 (BICD cargo adaptor 2)
- BIVM (basic, immunoglobulin-like variable motif containing)
- BPNT2 (3'(2'), 5'-bisphosphate nucleotidase 2)
- BRMS1L (BRMS1 like transcriptional repressor)
- BYSL (bystin like)
- CBLN2 (cerebellin 2 precursor)
- CCDC80 (coiled-coil domain containing 80)
- CD276 (CD276 molecule)
- CDK12 (cyclin dependent kinase 12)
- CDK13 (cyclin dependent kinase 13)
- CEP85L (centrosomal protein 85L)
- COPS8 (COP9 signalosome subunit 8)
- CRYBG3 (crystallin beta-gamma domain containing 3)
- CSNK1A1 (casein kinase 1 alpha 1)
- CUL1 (cullin 1)
- DAPK1 (death associated protein kinase 1)
- DVL3 (dishevelled segment polarity protein 3)
- EIF2S1 (eukaryotic translation initiation factor 2 subunit alpha)
- EN2 (engrailed homeobox 2)
- FBXL12 (F-box and leucine rich repeat protein 12)
- FKBP1A (FKBP prolyl isomerase 1A)
- FKBP1C (FKBP prolyl isomerase family member 1C)
- FNDC3A (fibronectin type III domain containing 3A)
- GBE1 (1,4-alpha-glucan branching enzyme 1)
- GOLT1B (golgi transport 1B)
- GPATCH4 (G-patch domain containing 4 (gene/pseudogene))
- GSC (goosecoid homeobox)
- HABP4 (hyaluronan binding protein 4)
- HAPLN4 (hyaluronan and proteoglycan link protein 4)
- HAUS8 (HAUS augmin like complex subunit 8)
- HEXA (hexosaminidase subunit alpha)
- HGF (hepatocyte growth factor)
- HOXD8 (homeobox D8)
- HSPA14 (heat shock protein family A (Hsp70) member 14)
- HSPB7 (heat shock protein family B (small) member 7)
- JMJD6 (jumonji domain containing 6, arginine demethylase and lysine hydroxylase)
- KANK4 (KN motif and ankyrin repeat domains 4)
- KCTD20 (potassium channel tetramerization domain containing 20)
- KLHL42 (kelch like family member 42)
- LCAT (lecithin-cholesterol acyltransferase)
- LGALS3BP (galectin 3 binding protein)
- LIMS2 (LIM zinc finger domain containing 2)
- LTBP3 (latent transforming growth factor beta binding protein 3)
- LZTS1 (leucine zipper tumor suppressor 1)
- MAP3K3 (mitogen-activated protein kinase kinase kinase 3)
- MCAM (melanoma cell adhesion molecule)
- MCL1 (MCL1 apoptosis regulator, BCL2 family member)
- MECP2 (methyl-CpG binding protein 2)
- MED27 (mediator complex subunit 27)
- MGAT1 (alpha-1,3-mannosyl-glycoprotein 2-beta-N-acetylglucosaminyltransferase)
- MGAT2 (alpha-1,6-mannosyl-glycoprotein 2-beta-N-acetylglucosaminyltransferase)
- MINAR1 (membrane integral NOTCH2 associated receptor 1)
- MLKL (mixed lineage kinase domain like pseudokinase)
- MRTO4 (MRT4 homolog, ribosome maturation factor)
- MSL3 (MSL complex subunit 3)
- MTHFD2 (methylenetetrahydrofolate dehydrogenase (NADP+ dependent) 2, methenyltetrahydrofolate cyclohydrolase)
- MYCBP2 (MYC binding protein 2)
- NCK2 (NCK adaptor protein 2)
- NCKAP5L (NCK associated protein 5 like)
- NR4A3 (nuclear receptor subfamily 4 group A member 3)
- NRP2 (neuropilin 2)
- NTRK1 (neurotrophic receptor tyrosine kinase 1)
- OPA3 (outer mitochondrial membrane lipid metabolism regulator OPA3)
- OSBPL8 (oxysterol binding protein like 8)
- PDZD4 (PDZ domain containing 4)
- PIGV (phosphatidylinositol glycan anchor biosynthesis class V)
- PPM1F (protein phosphatase, Mg2+/Mn2+ dependent 1F)
- PRPF38A (pre-mRNA processing factor 38A)
- PRR3 (proline rich 3)
- RAB8B (RAB8B, member RAS oncogene family)
- RABEPK (Rab9 effector protein with kelch motifs)
- RBMX (RNA binding motif protein X-linked)
- RBPJ (recombination signal binding protein for immunoglobulin kappa J region)
- RCC2 (regulator of chromosome condensation 2)
- RCSD1 (RCSD domain containing 1)
- RECQL (RecQ like helicase)
- RNF122 (ring finger protein 122)
- ROBO1 (roundabout guidance receptor 1)
- RORB (RAR related orphan receptor B)
- SCARA3 (scavenger receptor class A member 3)
- SEC24D (SEC24 homolog D, COPII component)
- SELENOS (selenoprotein S)
- SERPINB9 (serpin family B member 9)
- SGCB (sarcoglycan beta)
- SLAMF8 (SLAM family member 8)
- SLC27A3 (solute carrier family 27 member 3)
- SLN (sarcolipin)
- SSR2 (signal sequence receptor subunit 2)
- ST3GAL1 (ST3 beta-galactoside alpha-2,3-sialyltransferase 1)
- SURF4 (surfeit 4)
- TBL2 (transducin beta like 2)
- TENT4A (terminal nucleotidyltransferase 4A)
- TMEM131 (transmembrane protein 131)
- TMEM98 (transmembrane protein 98)
- TXNDC5 (thioredoxin domain containing 5)
- UBA2 (ubiquitin like modifier activating enzyme 2)
- UNC45A (unc-45 myosin chaperone A)
- USP37 (ubiquitin specific peptidase 37)
- USPL1 (ubiquitin specific peptidase like 1)
- UTP23 (UTP23 small subunit processome component)
- WDR36 (WD repeat domain 36)
- WTAP (WT1 associated protein)
- XYLT1 (xylosyltransferase 1)
- YWHAB (tyrosine 3-monooxygenase/tryptophan 5-monooxygenase activation protein beta)
- ZFP42 (ZFP42 zinc finger protein)
- ZHX1 (zinc fingers and homeoboxes 1)
- ZHX2 (zinc fingers and homeoboxes 2)
- ZNF423 (zinc finger protein 423)

Gene list: PMC3307061-onc2011301x21.xls-gene sets-Lim Mature Luminal Vs Stromal Down
Study: PMC3307061
